Organism: Mus musculus
Source: miEAA, GO Annotations indirect mature

microRNAs (3):
- mmu-miR-155-5p
- mmu-miR-17-5p
- mmu-miR-20a-5p

microRNA set: negative regulation of nephron tubule epithelial cell differentiation (GO:0072183)
